# PIL6 (AT3G59060)

Organism: Arabidopsis thaliana
Source: AGRIS AtRegNet

Confirmed direct targets, activated, PMID 4261840 (1):
NYE1

Confirmed direct targets, repressed, PMID 4261840 (1):
GLK2
